Organism: Mus musculus
Source: Gene Ontology annotations
Aspect: biological process
Evidence codes: IBA biological aspect of ancestor; IDA direct assay; IEA electronic annotation; IGI genetic interaction; IMP mutant phenotype; ISO sequence orthology; ISS sequence or structural similarity; NAS non-traceable author statement; TAS traceable author statement

Genes annotated directly (21):
- Exo1 (exonuclease 1): involved in, ISS; IBA; IEA; ISO
- Mlh1 (mutL homolog 1): acts upstream of or within, IMP PMID:10096563; IMP PMID:10359802; IMP PMID:10429667; IMP PMID:10657972; 10 more | involved in, IEA; IBA
- Mlh3 (mutL homolog 3): acts upstream of or within, IGI with Pms2 PMID:16204034; IMP PMID:16204034 | involved in, IEA; IBA
- Msh2 (mutS homolog 2): acts upstream of or within, IMP PMID:10581038; IMP PMID:10874005; IMP PMID:10992298; IMP PMID:11046134; 15 more | involved in, IEA; IBA; ISO
- Msh3 (mutS homolog 3): acts upstream of or within, IGI with Msh6 PMID:10706084; IMP PMID:10706084; IGI with Msh6 PMID:11691815; IGI with Apc PMID:11691815; 3 more | involved in, IEA; IBA; ISO
- Msh4 (mutS homolog 4): involved in, IEA
- Msh5 (mutS homolog 5): involved in, IEA
- Msh6 (mutS homolog 6): acts upstream of or within, IGI with Apc PMID:11691815; IMP PMID:12370835; IMP (occurs in epiblast cell) PMID:15324697; IGI with Msh3 PMID:16728433; 4 more | involved in, IEA; IBA; ISO
- Mutyh (mutY DNA glycosylase): involved in, IBA
- Pcna (proliferating cell nuclear antigen): involved in, IBA; IEA; ISO
- Pms1: acts upstream of or within, IMP PMID:9500552 | involved in, IEA
- Pms2: acts upstream of or within, IMP PMID:10359802; IMP PMID:10429667; TAS PMID:10809667; IMP PMID:11313994; 5 more | involved in, IEA; ISS; IBA; ISO
- Rnaseh2a (ribonuclease H2, large subunit): acts upstream of or within, IMP PMID:23603115; ISO PMID:23603115 | involved in, NAS PMID:19923215; IEA
- Rnaseh2b (ribonuclease H2, subunit B): involved in, NAS PMID:19923215
- Rnaseh2c (ribonuclease H2, subunit C): involved in, NAS PMID:19923215
- Rpa1 (replication protein A1): involved in, ISS; IEA; ISO
- Rpa2 (replication protein A2): involved in, ISS; IEA; ISO
- Rpa3 (replication protein A3): involved in, IBA; IEA; ISO
- Setd2 (SET domain containing 2): involved in, ISS; IEA; ISO
- Wrn (Werner syndrome RecQ like helicase): involved in, IEA; ISO
- Xpc (xeroderma pigmentosum, complementation group C): involved in, IBA

Complexes and other annotated entities (1):
- RNase H2 complex: involved in, NAS PMID:19923215

Further genes annotated to more specific terms (1):
- Mcm9

GO term: mismatch repair
A system for the correction of errors in which an incorrect base, which cannot form hydrogen bonds with the corresponding base in the parent strand, is incorporated into the daughter strand. The mismatch repair system promotes genomic fidelity by repairing base-base mismatches, insertion-deletion loops and heterologies generated during DNA replication and recombination.
Identifier: GO:0006298
Synonyms: MMR
Parent terms: is a DNA repair
Child terms with annotated genes: meiotic mismatch repair (2); mismatch repair involved in maintenance of fidelity involved in DNA-dependent DNA replication (2)
